Organism: Mus musculus (genes given as human orthologs)
Source: Harmonizome dataset MPO Gene-Phenotype Associations
Set type: phenotype
Association: gene-phenotype associations from phenotyping studies of knockout mice
Measurement: association by various assays depending on phenotype

Genes (70):
- ADORA2B (adenosine A2b receptor)
- ADORA3 (adenosine A3 receptor)
- AGTR2 (angiotensin II receptor type 2)
- AIFM1 (apoptosis inducing factor mitochondria associated 1)
- AK1 (adenylate kinase 1)
- APOD (apolipoprotein D)
- BBC3 (BCL2 binding component 3)
- BECN1 (beclin 1)
- CAMK2D (calcium/calmodulin dependent protein kinase II delta)
- CCL13 (C-C motif chemokine ligand 13)
- CCR1 (C-C motif chemokine receptor 1)
- CCR2 (C-C motif chemokine receptor 2)
- CCR5 (C-C motif chemokine receptor 5)
- CD36 (CD36 molecule (CD36 blood group))
- CD44 (CD44 molecule (IN blood group))
- CYSLTR2 (cysteinyl leukotriene receptor 2)
- DUSP6 (dual specificity phosphatase 6)
- ESR2 (estrogen receptor 2)
- F13A1 (coagulation factor XIII A chain)
- F2R (coagulation factor II thrombin receptor)
- FCER1G (Fc epsilon receptor Ig)
- FGF2 (fibroblast growth factor 2)
- G6PD (glucose-6-phosphate dehydrogenase)
- GDF15 (growth differentiation factor 15)
- GSK3B (glycogen synthase kinase 3 beta)
- HMOX1 (heme oxygenase 1)
- IL10 (interleukin 10)
- KIT (KIT proto-oncogene, receptor tyrosine kinase)
- LEPR (leptin receptor)
- LIMS2 (LIM zinc finger domain containing 2)
- MAP3K5 (mitogen-activated protein kinase kinase kinase 5)
- MAPK1 (mitogen-activated protein kinase 1)
- MAPK14 (mitogen-activated protein kinase 14)
- MAPKAPK2 (MAPK activated protein kinase 2)
- MASP2 (MBL associated serine protease 2)
- MMP2 (matrix metallopeptidase 2)
- MMP7 (matrix metallopeptidase 7)
- MMP9 (matrix metallopeptidase 9)
- NCF1 (neutrophil cytosolic factor 1)
- NGFR (nerve growth factor receptor)
- NOL3 (nucleolar protein 3)
- NOS2 (nitric oxide synthase 2)
- NPR1 (natriuretic peptide receptor 1)
- NT5E (5'-nucleotidase ecto)
- OLR1 (oxidized low density lipoprotein receptor 1)
- PLA2G10 (phospholipase A2 group X)
- PLA2G5 (phospholipase A2 group V)
- POSTN (periostin)
- PPIF (peptidylprolyl isomerase F)
- PRKCE (protein kinase C epsilon)
- PRKN (parkin RBR E3 ubiquitin protein ligase)
- RCAN1 (regulator of calcineurin 1)
- RFX4 (regulatory factor X4)
- RNLS (renalase, FAD dependent amine oxidase)
- RYR2 (ryanodine receptor 2)
- SOD1 (superoxide dismutase 1)
- SPP1 (secreted phosphoprotein 1)
- SSTR2 (somatostatin receptor 2)
- STAT1 (signal transducer and activator of transcription 1)
- TGM2 (transglutaminase 2)
- THBD (thrombomodulin)
- TIMP1 (TIMP metallopeptidase inhibitor 1)
- TIMP4 (TIMP metallopeptidase inhibitor 4)
- TIRAP (TIR domain containing adaptor protein)
- TLR2 (toll like receptor 2)
- TP53 (tumor protein p53)
- TSC2 (TSC complex subunit 2)
- VEGFB (vascular endothelial growth factor B)
- VWF (von Willebrand factor)
- YWHAQ (tyrosine 3-monooxygenase/tryptophan 5-monooxygenase activation protein theta)

Gene set: altered response to myocardial infarction
change in the physiological response to necrosis of the cardiac tissue, often resulting from the sudden insufficiency of arterial or venous blood supply due to emboli, thrombi or mechanical factors (Mammalian Phenotype Ontology, MP_0000343)
Link: http://www.informatics.jax.org/searches/Phat.cgi?id=MP:0000343
